# abnormal brain wave pattern

Organism: Mus musculus (genes given as human orthologs)
Source: Harmonizome dataset MPO Gene-Phenotype Associations
Set type: phenotype
Association: gene-phenotype associations from phenotyping studies of knockout mice
Measurement: association by various assays depending on phenotype

any anomaly in the standard pattern of rhythmic and rapid fluctuation of electrical potential between parts of the brain, often visualized on an electroencephalogram (EEG); the pattern is often measured to diagnose neurological conditions such as seizure disorders (epilepsy) (Mammalian Phenotype Ontology, MP_0004994)

Genes (43):
- ALDH5A1 (aldehyde dehydrogenase 5 family member A1)
- AP3D1 (adaptor related protein complex 3 subunit delta 1)
- ARX (aristaless related homeobox)
- BSN (bassoon presynaptic cytomatrix protein)
- CACNA1A (calcium voltage-gated channel subunit alpha1 A)
- CACNA2D2 (calcium voltage-gated channel auxiliary subunit alpha2delta 2)
- CACNB4 (calcium voltage-gated channel auxiliary subunit beta 4)
- CACNG2 (calcium voltage-gated channel auxiliary subunit gamma 2)
- CHRM3 (cholinergic receptor muscarinic 3)
- CHRNA4 (cholinergic receptor nicotinic alpha 4 subunit)
- CNTNAP2 (contactin associated protein 2)
- CSTB (cystatin B)
- ELAVL3 (ELAV like RNA binding protein 3)
- EPM2A (EPM2A glucan phosphatase, laforin)
- FOXO6 (forkhead box O6)
- GABBR2 (gamma-aminobutyric acid type B receptor subunit 2)
- GABRG2 (gamma-aminobutyric acid type A receptor subunit gamma2)
- GAD1 (glutamate decarboxylase 1)
- GIT1 (GIT ArfGAP 1)
- GJD2 (gap junction protein delta 2)
- KCNA1 (potassium voltage-gated channel subfamily A member 1)
- KCNA2 (potassium voltage-gated channel subfamily A member 2)
- KCNC2 (potassium voltage-gated channel subfamily C member 2)
- LGI1 (leucine rich glioma inactivated 1)
- MECP2 (methyl-CpG binding protein 2)
- NEUROD1 (neuronal differentiation 1)
- NOS1 (nitric oxide synthase 1)
- NOS2 (nitric oxide synthase 2)
- NPAS2 (neuronal PAS domain protein 2)
- PCMT1 (protein-L-isoaspartate (D-aspartate) O-methyltransferase)
- PER1 (period circadian regulator 1)
- PER3 (period circadian regulator 3)
- RAI1 (retinoic acid induced 1)
- RYR2 (ryanodine receptor 2)
- S1PR2 (sphingosine-1-phosphate receptor 2)
- SCN10A (sodium voltage-gated channel alpha subunit 10)
- SCN1A (sodium voltage-gated channel alpha subunit 1)
- SCN1B (sodium voltage-gated channel beta subunit 1)
- SLC17A8 (solute carrier family 17 member 8)
- SLC2A3 (solute carrier family 2 member 3)
- SSTR1 (somatostatin receptor 1)
- SSTR2 (somatostatin receptor 2)
- UBE3A (ubiquitin protein ligase E3A)

Link: http://www.informatics.jax.org/searches/Phat.cgi?id=MP:0004994
